Set: 20502458-TableS6e
Species: Homo sapiens
Database: Harmonizome dataset GeneSigDB Published Gene Signatures
Study: PMID:20502458
Link: http://genesigdb.org/genesigdb/signaturedetail.jsp?signatureId=20502458-TableS6e
Set type: PubMedID
Association: gene-PubMedID associations by PubMedID of publication reporting gene signature
Measurement: association by data aggregation

Genes (15):
- IRF4 (interferon regulatory factor 4)
- HVCN1 (hydrogen voltage gated channel 1)
- CLEC2D (C-type lectin domain family 2 member D)
- ANO9 (anoctamin 9)
- MOB3A (MOB kinase activator 3A)
- MS4A1 (membrane spanning 4-domains A1)
- FCER2 (Fc epsilon receptor II)
- SUSD3 (sushi domain containing 3)
- GRK6 (G protein-coupled receptor kinase 6)
- CD79B (CD79b molecule)
- LRRK1 (leucine rich repeat kinase 1)
- UHRF2 (ubiquitin like with PHD and ring finger domains 2)
- ITGB7 (integrin subunit beta 7)
- BLK (BLK proto-oncogene, Src family tyrosine kinase)
- SLAMF1 (signaling lymphocytic activation molecule family member 1)
